Organism: Caenorhabditis elegans
Source: Alliance of Genome Resources curated wild-type expression

Genes expressed here (2):
- hlh-2 (Helix-loop-helix protein hlh-2): (Nematoda Life Stage, immunohistochemistry) PMID:9187144
- pal-1 (Homeobox protein pal-1): (Nematoda Life Stage, immunohistochemistry) PMID:11133155

Structure: Caaa
embryonic cell
Identifier: WBbt:0006563
Parent terms: is a embryonic cell
